ectoderm (part 2 of 5)
Xenopus laevis, Alliance of Genome Resources curated wild-type expression

Primary germ layer that is the outer of the embryo's germ layers and gives rise to epidermis and neural tissue.

Identifier: XAO:0000001
Parent terms: is a primary germ layer

Genes expressed here, continued:
- dvl2.L: (NF stage 23, RNA in situ) PMID:19618470; (NF stage 22, RNA in situ) PMID:19618470
- dvl3.L: (NF stage 35 and 36, RNA in situ) PMID:19618470
- dyrk1a.2.L: (NF stage 15 to 20, RNA in situ) PMID:28634230
- dyrk1a.L: (NF stage 20, RNA in situ) PMID:31263215; (NF stage 13, RNA in situ) PMID:31263215
- e2f1.L: (NF stage 15 to 20, RNA in situ) PMID:28634230
- e2f3.S: (NF stage 14, RNA in situ) PMID:10882064
- e4f1.L: (NF stage 18, RNA in situ) PMID:18418350
- ebf2.L: (NF stage 14, RNA in situ) PMID:29518376
- ebf2.S: (NF stage 18, RNA in situ) PMID:16112102; (NF stage 18, RNA in situ) PMID:11336510; 8 more
- ebf3.L: (NF stage 17, RNA in situ) PMID:11336510; (NF stage 20, RNA in situ) PMID:12454929; 13 more
- ece1.L (endothelin converting enzyme 1 L homeolog): (NF stage 18, RNA in situ) PMID:30125741
- edil3.L: (NF stage 20, RNA in situ) PMID:20823067; (NF stage 13 to 21, RNA in situ) PMID:20823067
- edn1.L: (NF stage 19, RNA in situ) PMID:27677704; (NF stage 31, RNA in situ) PMID:27677704; 4 more
- edn3.L: (NF stage 28, RNA in situ) PMID:27677704; (NF stage 33 and 34, RNA in situ) PMID:27677704; 4 more
- ednra.L: (NF stage 18, RNA in situ) PMID:27677704; (NF stage 12.5, RNA in situ) PMID:18775422; 10 more
- ednra.S: (NF stage 35 and 36, RNA in situ) PMID:27677704
- ednrb.S: (NF stage 35 and 36, RNA in situ) PMID:27677704; (NF stage 33 and 34 to 37/38, RNA in situ) PMID:27677704
- ednrb2.L: (NF stage 24, RNA in situ) PMID:27677704; (NF stage 28, RNA in situ) PMID:27677704
- ednrb2.S: (NF stage 28, RNA in situ) PMID:21538684; (NF stage 21 to 25, RNA in situ) PMID:21538684; 5 more
- eea1.L: (NF stage 15 to 17, RNA in situ) PMID:38388461
- eed.L: (NF stage 16, RNA in situ) PMID:19877271; (NF stage 33 and 34, RNA in situ) PMID:19877271; 5 more
- efhc1.L: (NF stage 32, RNA in situ) PMID:26783883
- efna1.S: (NF stage 10.5, RNA in situ) PMID:21147090
- efnb1.L: (NF stage 27, RNA in situ) PMID:24801179; (NF stage 13 to 15, RNA in situ) PMID:22227340; 13 more
- efnb2.L: (NF stage 13 to 15, RNA in situ) PMID:22227340
- efnb2.S: (NF stage 26, RNA in situ) PMID:9259557; (NF stage 20, RNA in situ) PMID:20667918; 1 more
- egfr.L: (NF stage 10 to 12.5, RNA in situ) PMID:16258939
- egln1.S: (NF stage 21 to 24, RNA in situ) PMID:22645445; (NF stage 18, RNA in situ) PMID:22645445
- egln2.L: (NF stage 18, RNA in situ) PMID:22645445; (NF stage 24, RNA in situ) PMID:22645445
- egln3.L: (NF stage 18 to 24, RNA in situ) PMID:22645445
- egr2.L (early growth response 2 L homeolog): (NF stage 17, RNA in situ) PMID:10525337; (NF stage 19 to 20, RNA in situ) PMID:8443108; 102 more
- ehmt2.L: (NF stage 15 to 20, RNA in situ) PMID:28634230
- eif3c.L: (NF stage 15 to 20, RNA in situ) PMID:28634230
- eif4a2.L: (NF stage 20, RNA in situ) PMID:9226446; (NF stage 16, RNA in situ) PMID:9226446
- eif4a3.S: (NF stage 14, RNA in situ) PMID:9334272; (NF stage 16, RNA in situ) PMID:9334272
- eif4g1.S: (NF stage 15 to 20, RNA in situ) PMID:28634230
- eif4g2.S: (NF stage 11, RNA in situ) PMID:11456444; (NF stage 18, RNA in situ) PMID:11456444
- eif5b.L: (NF stage 10 to 12.5, RNA in situ) PMID:21069826; (NF stage 20 to 25, RNA in situ) PMID:21069826; 5 more
- elapor2.L: (NF stage 15, RNA in situ) PMID:17475571; (NF stage 11.5 to 12.5, RNA in situ) PMID:17475571; 3 more
- elavl3.L: (NF stage 14, RNA in situ) PMID:29518376; (NF stage 14, RNA in situ) PMID:10473128; 10 more
- elavl4.L: (NF stage 18, RNA in situ) PMID:27343897; (NF stage 17, RNA in situ) PMID:10473128; 1 more
- elf1.L: (NF stage 10 to 12.5, RNA in situ) PMID:21069826; (NF stage 13 to 16, RNA in situ) PMID:21069826; 1 more
- elk4.S: (NF stage 12.5, RNA in situ) PMID:11731264; (NF stage 20, RNA in situ) PMID:11731264; 1 more
- ell.L: (NF stage 18 to 33/34, RNA in situ) PMID:15118228
- elp3.L: (NF stage 18, RNA in situ) PMID:27189455; (NF stage 15, RNA in situ) PMID:27189455
- emp2.L: (NF stage 18, RNA in situ) PMID:16109038
- emx1.L: (NF stage 17, RNA in situ) PMID:27576864
- emx1.S: (NF stage 15, RNA in situ) PMID:21529371; (NF stage 12.5, RNA in situ) PMID:12944429; 2 more
- emx1l.S: (NF stage 14, RNA in situ) PMID:9545539
- emx2.L (empty spiracles homeobox 2 L homeolog): (NF stage 26, RNA in situ) PMID:27820600; (NF stage 14, RNA in situ) PMID:9545539
- en1.L: (NF stage 28, RNA in situ) PMID:18521943; (NF stage 46 to 48, RNA in situ) PMID:22675213; 1 more
- en2.L: (NF stage 22, RNA in situ) PMID:15614781; (NF stage 35 and 36 to 37/38, RNA in situ) PMID:11731236; 14 more
- en2.S: (NF stage 18, RNA in situ) PMID:11744364
- enc1.2.L (ectodermal-neural cortex (with BTB-like domain), gene 2 L homeolog): (NF stage 24 to 32, RNA in situ) PMID:12972004; (NF stage 13 to 14, RNA in situ) PMID:12972004; 1 more
- enc1.L: (NF stage 24 to 32, RNA in situ) PMID:12972004; (NF stage 16, RNA in situ) PMID:12972004; 1 more
- enox1.S: (NF stage 32, RNA in situ) PMID:21526205
- enpp2.L: (NF stage 32, RNA in situ) PMID:19598106; (NF stage 18 to 24, RNA in situ) PMID:25002680; 3 more
- enpp2.S: (NF stage 37 and 38, RNA in situ) PMID:19598106; (NF stage 41, RNA in situ) PMID:19598106; 3 more
- enpp4.L (ectonucleotide pyrophosphatase/phosphodiesterase 4 L homeolog): (NF stage 41, RNA in situ) PMID:19598106; (NF stage 22, RNA in situ) PMID:19598106
- entpd4.L (ectonucleoside triphosphate diphosphohydrolase 4 L homeolog): (NF stage 20 to 29/30, RNA in situ) PMID:16380227
- eomes.L: (NF stage 23, RNA in situ) PMID:9739133; (NF stage 28, RNA in situ) PMID:9739133
- ep300.L: (NF stage 22, RNA in situ) PMID:9838038; (NF stage 24, RNA in situ) PMID:9838038
- epb41l4a.S: (NF stage 3 (4-cell) to 35/36, RNA in situ) PMID:21556855
- epha2.L: (NF stage 21 to 56, RNA in situ) PMID:7655077; (NF stage 21 to 22, RNA in situ) PMID:7655077; 3 more
- epha4.L: (NF stage 29 and 30 to 35/36, RNA in situ) PMID:27993984; (NF stage 14, RNA in situ) PMID:27993984; 4 more
- epha4.S: (NF stage 33 and 34, RNA in situ) PMID:8575301; (NF stage 26, RNA in situ) PMID:21795398; 8 more
- ephb1.S: (NF stage 27, RNA in situ) PMID:9259557; (NF stage 25, RNA in situ) PMID:9259557
- epn2.S: (NF stage 13, RNA in situ) PMID:15763213
- eppk1.L: (NF stage 11, RNA in situ) PMID:16916602; (NF stage 14, RNA in situ) PMID:16916602
- eps15l1.S: (NF stage 12, RNA in situ) PMID:22724065; (NF stage 9 to 35/36, RNA in situ) PMID:22724065; 1 more
- erbb2.S: (NF stage 22 to 44, RNA in situ) PMID:16258939; (NF stage 18, RNA in situ) PMID:16258939; 2 more
- erbb3.L: (NF stage 17 to 18, RNA in situ) PMID:16258939; (NF stage 10 to 12.5, RNA in situ) PMID:16258939
- erbb4.L: (NF stage 10 to 12.5, RNA in situ) PMID:16258939; (NF stage 17 to 18, RNA in situ) PMID:16258939
- erf.S: (NF stage 12, RNA in situ) PMID:23824578; (NF stage 18 to 24, RNA in situ) PMID:23824578; 1 more
- erlec1.L: (NF stage 28, RNA in situ) PMID:16531414
- ern1.S: (NF stage 11, RNA in situ) PMID:16916602; (NF stage 15, RNA in situ) PMID:18191552; 1 more
- ern2.S: (NF stage 15, RNA in situ) PMID:18191552; (NF stage 26, RNA in situ) PMID:18191552; 1 more
- esrp1.L: (NF stage 13, RNA in situ) PMID:15763213
- ets1.L: (NF stage 15, RNA in situ) PMID:30002130
- ets1.S: (NF stage 16, RNA in situ) PMID:26198637; (NF stage 19 to 20, RNA in situ) PMID:9303349; 12 more
- ets2.S: (NF stage 23, RNA in situ) PMID:26198637; (NF stage 13, RNA in situ) PMID:26198637; 4 more
- etv1.S: (NF stage 11, RNA in situ) PMID:10096063; (NF stage 33 and 34, RNA in situ) PMID:10096064; 15 more
- etv2.L: (NF stage 20, RNA in situ) PMID:21069823; (NF stage 17 to 18, RNA in situ) PMID:21069823; 2 more
- etv3.S: (NF stage 14, RNA in situ) PMID:23824578
- etv3l.L: (NF stage 14, RNA in situ) PMID:23824578
- evx1.L: (NF stage 15 to 29/30, RNA in situ) PMID:9533951; (NF stage 29 and 30, RNA in situ) PMID:9533951
- eya1.L: (NF stage 26, RNA in situ) PMID:11335132; (NF stage 13 to 14, RNA in situ) PMID:15223346; 25 more
- eya2.L: (NF stage 17, RNA in situ) PMID:21089078; (NF stage 24, RNA in situ) PMID:21089078; 2 more
- eya2.S: (NF stage 20, RNA in situ) PMID:21089078; (NF stage 35 and 36, RNA in situ) PMID:21089078; 2 more
- eya3.L: (neurula stage, RNA in situ) PMID:17477401; (NF stage 6 (32-cell) to 13, RNA in situ) PMID:21089078; 2 more
- ezh2.L (enhancer of zeste 2 polycomb repressive complex 2 subunit L homeolog): (NF stage 27, RNA in situ) PMID:25617436; (NF stage 15 to 20, RNA in situ) PMID:28634230; 2 more
- f2r.L: (NF stage 13 to 21, RNA in situ) PMID:14516676; (NF stage 13, RNA in situ) PMID:14516676
- fam168b.L: (NF stage 16, RNA in situ) PMID:29158442
- fam222b.S: (NF stage 8 to 9, RNA in situ) PMID:24155242; (NF stage 12 to 13, RNA in situ) PMID:24155242; 2 more
- fam50a.L: (NF stage 22, RNA in situ) PMID:30311321
- fam50a.S: (NF stage 18, RNA in situ) PMID:30311321; (NF stage 25, RNA in situ) PMID:30311321
- fam89a.L: (NF stage 11 to 14, RNA in situ) PMID:25403746
- fancd2.L: (NF stage 18, RNA in situ) PMID:30087422
- fat1.L: (NF stage 15, RNA in situ) PMID:24801179; (NF stage 19, RNA in situ) PMID:24801179; 2 more
- fbl.L: (NF stage 25, RNA in situ) PMID:35041640; (NF stage 32, RNA in situ) PMID:35041640; 2 more
- fbn3.L: (NF stage 16, RNA in situ) PMID:16607639; (NF stage 39, RNA in situ) PMID:16607639; 1 more
- fbrsl1.L: (NF stage 16, RNA in situ) PMID:38501224; (NF stage 31, RNA in situ) PMID:32424618; 4 more
- fbxl14.S: (NF stage 20, RNA in situ) PMID:26327321; (NF stage 26, RNA in situ) PMID:26327321
- fbxl19.S: (NF stage 20, RNA in situ) PMID:26327321
- fbxl3.L: (NF stage 20, RNA in situ) PMID:26327321
- fbxo11.L: (NF stage 20, RNA in situ) PMID:26327321
- fbxo28.S: (NF stage 26, RNA in situ) PMID:26327321; (NF stage 20, RNA in situ) PMID:26327321
- fbxo33.L: (NF stage 20, RNA in situ) PMID:26327321
- fbxo43.L: (NF stage 20, RNA in situ) PMID:26327321
- fbxo46.L: (NF stage 20, RNA in situ) PMID:26327321
- fbxo7.L: (NF stage 20, RNA in situ) PMID:26327321
- fbxo9.L: (NF stage 26, RNA in situ) PMID:26327321
- fbxw7.L: (NF stage 15 to 16, RNA in situ) PMID:20047651; (NF stage 32, RNA in situ) PMID:20047651; 7 more
- fech.L: (NF stage 14 to 28, RNA in situ) PMID:19181189
- fermt1.S: (NF stage 35 and 36, RNA in situ) PMID:21761481; (NF stage 10.5, RNA in situ) PMID:21761481; 3 more
- fermt2.L: (NF stage 15 to 16, RNA in situ) PMID:21761481; (NF stage 10.5, RNA in situ) PMID:21761481; 8 more
- fetub.S: (NF stage 20, RNA in situ) PMID:28219948
- fezf1.S: (NF stage 14 to 15, RNA in situ) PMID:19268445
- fezf2.L: (NF stage 14, RNA in situ) PMID:19268445; (NF stage 15, RNA in situ) PMID:25468942; 1 more
- fgf10.S: (NF stage 48 to 50, RNA in situ) PMID:18329638; (NF stage 52, RNA in situ) PMID:18329638; 1 more
- fgf13.L (fibroblast growth factor 13 L homeolog): (NF stage 14, RNA in situ) PMID:17584734; (NF stage 23, RNA in situ) PMID:17584734; 1 more
- fgf20.L: (NF stage 45, RNA in situ) PMID:18329638
- fgf3.S: (NF stage 17 to 23, RNA in situ) PMID:18831968; (NF stage 13, RNA in situ) PMID:9879707; 4 more
- fgf4.L: (NF stage 11.5, RNA in situ) PMID:11262235; (NF stage 23 to 26, RNA in situ) PMID:8619955
- fgf8.L: (NF stage 12, RNA in situ) PMID:16271713; (NF stage 12.5, RNA in situ) PMID:16271713; 43 more
- fgf9.S: (NF stage 48 to 50, RNA in situ) PMID:18329638
- fgfr1.L: (NF stage 19, RNA in situ) PMID:10642793
- fgfr1.S: (NF stage 17, RNA in situ) PMID:11836786; (NF stage 11, RNA in situ) PMID:20013652; 1 more
- fgfr2.L: (NF stage 19, RNA in situ) PMID:10642793; (NF stage 16, RNA in situ) PMID:14723847
- fgfr3.L: (NF stage 14, RNA in situ) PMID:20044036; (NF stage 19, RNA in situ) PMID:20044036
- fgfr4.L (fibroblast growth factor receptor 4 L homeolog): (NF stage 18, RNA in situ) PMID:15128657; (NF stage 11, RNA in situ) PMID:20013652; 2 more
- fgfrl1.L: (NF stage 17 to 18, RNA in situ) PMID:15254904
- fhl3.L (four and a half LIM domains 3 L homeolog): (NF stage 11.5, RNA in situ) PMID:34161771; (NF stage 21, RNA in situ) PMID:34161771; 3 more
- fkbp1a.L (FKBP prolyl isomerase 1A L homeolog): (NF stage 28, RNA in situ) PMID:9344875; (NF stage 18, RNA in situ) PMID:9344875
- fkbp4.S: (NF stage 11, RNA in situ) PMID:16916602; (NF stage 14, RNA in situ) PMID:16916602
- fkbp9.L: (NF stage 11, RNA in situ) PMID:16916602; (NF stage 14, RNA in situ) PMID:16916602
- fli1.S: (NF stage 20, RNA in situ) PMID:12421708; (NF stage 23, RNA in situ) PMID:18718762; 8 more
- flot1.L: (NF stage 12.5, RNA in situ) PMID:15517583; (NF stage 25 to 26, RNA in situ) PMID:15517583; 4 more
- flot1.S: (NF stage 33 and 34, RNA in situ) PMID:15517583
- flrt2.L: (NF stage 14, RNA in situ) PMID:14688794; (NF stage 18, RNA in situ) PMID:14688794; 1 more
- flrt3.L: (NF stage 9, RNA in situ) PMID:19492039; (NF stage 16 to 18, RNA in situ) PMID:14688794; 2 more
- flvcr2.L: (NF stage 22 to 23, RNA in situ) PMID:18007592
- fmr1.L: (NF stage 15, RNA in situ) PMID:20197067; (NF stage 33 and 34, RNA in situ) PMID:20197067; 5 more
- fn1.L: (NF stage 37 and 38 to 42, RNA in situ) PMID:21059920
- fosb.L: (NF stage 18, RNA in situ) PMID:27576864; (NF stage 24, RNA in situ) PMID:27576864; 2 more
- foxa1.L: (NF stage 15, RNA in situ) PMID:8735935; (NF stage 32, RNA in situ) PMID:26546114
- foxa1.S (forkhead box A1 S homeolog): (NF stage 14, RNA in situ) PMID:21276789
- foxa2.L: (NF stage 15 to 16, RNA in situ) PMID:20534674; (NF stage 14, RNA in situ) PMID:27578787; 5 more
- foxa4.L: (NF stage 15 to 16, RNA in situ) PMID:20534674; (NF stage 13 to 14, RNA in situ) PMID:15128667; 6 more
- foxb1.L: (NF stage 11 to 23, RNA in situ) PMID:15656969
- foxb1.S: (NF stage 10 to 11.5, RNA in situ) PMID:11404077; (NF stage 17 to 18, RNA in situ) PMID:11404077; 5 more
- foxb2.L: (NF stage 8 to 16, RNA in situ) PMID:15656969
- foxb2.S: (NF stage 14, RNA in situ) PMID:12204271
- foxc1.L: (NF stage 11 to 35/36, RNA in situ) PMID:15656969; (NF stage 15 to 16, RNA in situ) PMID:19660447
- foxc1.S: (NF stage 16, RNA in situ) PMID:9767159; (NF stage 25 to 26, RNA in situ) PMID:9767159; 5 more
- foxc2.L: (NF stage 24 to 29/30, RNA in situ) PMID:19660447; (NF stage 35 and 36, RNA in situ) PMID:20431116; 3 more
- foxd1.L: (NF stage 12.5 to 14, RNA in situ) PMID:10096060; (NF stage 13, RNA in situ) PMID:11804794; 6 more
- foxd2.L: (NF stage 1 to 35/36, RNA in situ) PMID:15656969
- foxd2.S (forkhead box D2 S homeolog): (NF stage 21, RNA in situ) PMID:11804794; (NF stage 37 and 38, RNA in situ) PMID:11804794; 5 more
- foxd3.L: (NF stage 18 to 19, RNA in situ) PMID:14627721; (NF stage 18, RNA in situ) PMID:16928367; 107 more
- foxd3.S: (NF stage 18, RNA in situ) PMID:12783784
- foxd4l1.L: (NF stage 14, RNA in situ) PMID:21276789; (NF stage 11, RNA in situ) PMID:28663133; 4 more
- foxd4l1.S: (NF stage 14, RNA in situ) PMID:23824578; (NF stage 10 to 12.5, RNA in situ) PMID:17428460
- foxe1.L: (NF stage 23 to 27, RNA in situ) PMID:29277616; (NF stage 27, RNA in situ) PMID:16172985; 6 more
- foxe3.L: (NF stage 19, RNA in situ) PMID:19253409; (NF stage 23 to 24, RNA in situ) PMID:17344231; 9 more
- foxf1.L: (NF stage 35 and 36 to 39, RNA in situ) PMID:10525191; (NF stage 32 to 33/34, RNA in situ) PMID:10525191; 4 more
- foxf1.S: (NF stage 25, RNA in situ) PMID:15229177; (NF stage 35 and 36, RNA in situ) PMID:11291856
- foxg1.L: (NF stage 13 to 14, RNA in situ) PMID:11458395; (NF stage 14, RNA in situ) PMID:17511981; 54 more
- foxh1.2.L: (NF stage 8 to 11, RNA in situ) PMID:18510931; (NF stage 11, RNA in situ) PMID:18510931; 1 more
- foxh1.L: (NF stage 8 to 11, RNA in situ) PMID:18510931; (NF stage 15 to 16, RNA in situ) PMID:19660447; 3 more
- foxh1.S: (NF stage 11, RNA in situ) PMID:15656969
- foxi1.L: (NF stage 14, RNA in situ) PMID:29049289; (NF stage 11, RNA in situ) PMID:25758225; 18 more
- foxi2.S: (NF stage 18, RNA in situ) PMID:22318231
- foxi3.2.L: (NF stage 13, RNA in situ) PMID:16079156; (NF stage 15, RNA in situ) PMID:16079156; 5 more
- foxi3.2.S: (NF stage 18, RNA in situ) PMID:8199048; (NF stage 15, RNA in situ) PMID:16079156
- foxi3.L: (NF stage 13 to 21, RNA in situ) PMID:30917309; (NF stage 13 to 14, RNA in situ) PMID:15223346; 12 more
- foxj1.L: (NF stage 21 to 32, RNA in situ) PMID:24899310; (NF stage 11 to 35/36, RNA in situ) PMID:15656969; 3 more
- foxj1.S: (NF stage 35 and 36, RNA in situ) PMID:17521625; (NF stage 32, RNA in situ) PMID:24899310; 2 more
- foxk2.L: (NF stage 8 to 35/36, RNA in situ) PMID:15656969; (NF stage 5 (16-cell) to 35/36, RNA in situ) PMID:14986136
- foxl1.L: (NF stage 15 to 17, RNA in situ) PMID:21069826
- foxm1.S: (NF stage 16, RNA in situ) PMID:15744668; (NF stage 22, RNA in situ) PMID:15744668; 2 more
- foxm1p.L: (NF stage 18, RNA in situ) PMID:25499267
- foxn2.S: (NF stage 33 and 34, RNA in situ) PMID:16525939
- foxn3.S: (NF stage 23, RNA in situ) PMID:16525939; (NF stage 29 and 30, RNA in situ) PMID:16525939
- foxn4.S: (NF stage 18 to 31, RNA in situ) PMID:17110173; (NF stage 18 to 23, RNA in situ) PMID:16525939; 1 more
- foxo3.L: (NF stage 2 (2-cell) to 32, RNA in situ) PMID:15567714
- foxo4.L: (NF stage 21, RNA in situ) PMID:19895805; (NF stage 17, RNA in situ) PMID:19895805
- foxo6.S: (NF stage 27 to 28, RNA in situ) PMID:19895805
- frs2.L: (NF stage 26, RNA in situ) PMID:11836786; (NF stage 29 and 30, RNA in situ) PMID:11836786; 1 more
- frs3.S: (NF stage 13, RNA in situ) PMID:25446028; (NF stage 20, RNA in situ) PMID:25446028; 1 more
- frzb.L: (NF stage 17, RNA in situ) PMID:19224982; (NF stage 26, RNA in situ) PMID:19224982; 2 more
- frzb.S: (NF stage 28, RNA in situ) PMID:19224982; (NF stage 24, RNA in situ) PMID:19224982; 2 more
- frzb2.L (frizzled related protein 2 L homeolog): (NF stage 17, RNA in situ) PMID:19224982
- fst.L: (NF stage 13 to 19, RNA in situ) PMID:29530451; (NF stage 20 to 21, RNA in situ) PMID:29530451; 1 more
- fstl1.L: (NF stage 15, RNA in situ) PMID:9920730; (NF stage 21, RNA in situ) PMID:9920730; 1 more
- fthi.S: (NF stage 13, RNA in situ) PMID:15763213
- fubp1.L: (NF stage 33 and 34, RNA in situ) PMID:12403722
- fucolectin-e.S: (NF stage 16, RNA in situ) PMID:15602698
- furin.L: (NF stage 28 to 32, RNA in situ) PMID:15844195
- fus.S: (NF stage 11, RNA in situ) PMID:22713872; (NF stage 11.5, RNA in situ) PMID:22713872; 1 more
- fxr1.L: (NF stage 15, RNA in situ) PMID:20197067; (NF stage 20, RNA in situ) PMID:20197067
- fyn.L: (NF stage 16, RNA in situ) PMID:19123139
- fzd10.L: (NF stage 18, RNA in situ) PMID:11097845; (NF stage 13 to 21, RNA in situ) PMID:27091726; 1 more
- fzd10.S: (NF stage 33 and 34, RNA in situ) PMID:10446283; (NF stage 16, RNA in situ) PMID:10446283; 6 more
- fzd2.S: (NF stage 16, RNA in situ) PMID:10495293; (NF stage 25, RNA in situ) PMID:10495293; 2 more
- fzd3.L: (NF stage 13, RNA in situ) PMID:16928367; (NF stage 18, RNA in situ) PMID:19716814; 3 more
- fzd4.L: (NF stage 10 to 12.5, RNA in situ) PMID:29769220
- fzd5.S: (NF stage 20, RNA in situ) PMID:11335120
- fzd6.S: (NF stage 35 and 36, RNA in situ) PMID:22028899; (NF stage 25, RNA in situ) PMID:22028899
- fzd7.L: (NF stage 13 to 18, RNA in situ) PMID:16928367; (NF stage 25, RNA in situ) PMID:10446283; 18 more
- fzd8.L: (NF stage 25, RNA in situ) PMID:22028899; (NF stage 10.5 to 19, RNA in situ) PMID:9651509
- gad1.L: (NF stage 39, RNA in situ) PMID:28863786
- gadd45a.S: (NF stage 32, RNA in situ) PMID:21854844; (NF stage 18, RNA in situ) PMID:21854844; 1 more
- gadd45b.L: (NF stage 18, RNA in situ) PMID:21854844
- gadd45g.L: (NF stage 16 to 18, RNA in situ) PMID:12385755; (NF stage 18, RNA in situ) PMID:21854844; 2 more
- galnt16.L: (NF stage 13, RNA in situ) PMID:18417620
- gap43.L: (NF stage 26, RNA in situ) PMID:8593582
- gas1.L: (NF stage 15 to 20, RNA in situ) PMID:28634230
- gask1b.S: (NF stage 10.5, RNA in situ) PMID:18956345; (NF stage 16, RNA in situ) PMID:18956345
- gata2.L: (NF stage 12.5, RNA in situ) PMID:26631802; (NF stage 14, RNA in situ) PMID:9727832; 14 more
- gata3.S (GATA binding protein 3 S homeolog): (NF stage 10.5, RNA in situ) PMID:9727832; (NF stage 33 and 34, RNA in situ) PMID:10769228; 2 more
- gata6.L: (NF stage 31, RNA in situ) PMID:29101100
- gatd3alc.2.L: (NF stage 20, RNA in situ) PMID:29291984
- gatm.L: (NF stage 12, RNA in situ) PMID:19598125
- gbx2.2.L (gastrulation brain homeobox 2, gene 2 L homeolog): (NF stage 15, RNA in situ) PMID:8652408; (NF stage 13 to 14, RNA in situ) PMID:8652408; 14 more
- gbx2.S: (NF stage 21, RNA in situ) PMID:16397897; (NF stage 14 to 16, RNA in situ) PMID:19268445; 5 more
- gdf10.L: (NF stage 20, RNA in situ) PMID:12885561; (NF stage 41, RNA in situ) PMID:12885561; 2 more
- gdf11.L: (NF stage 15, RNA in situ) PMID:20807570; (NF stage 37 and 38, RNA in situ) PMID:20807570; 3 more
- gdf5.L: (NF stage 41 to 45, RNA in situ) PMID:25446275
- gdf6.S (growth differentiation factor 6 S homeolog): (NF stage 11 to 32, RNA in situ) PMID:10393114
- gdnf.L: (NF stage 24, RNA in situ) PMID:17049928; (NF stage 26, RNA in situ) PMID:17049928
- gfi1.L: (NF stage 24, RNA in situ) PMID:27576864; (NF stage 28, RNA in situ) PMID:27576864
- gfi1.S: (NF stage 26, RNA in situ) PMID:23637333
- gins2.L: (NF stage 14, RNA in situ) PMID:15533822; (NF stage 22, RNA in situ) PMID:15533822
- gins3.L (GINS complex subunit 3 (Psf3 homolog) L homeolog): (NF stage 26, RNA in situ) PMID:15533822; (NF stage 32 to 37/38, RNA in situ) PMID:15533822; 1 more
- gins4.L (GINS complex subunit 4 (Sld5 homolog) L homeolog): (NF stage 14, RNA in situ) PMID:15533822; (NF stage 26, RNA in situ) PMID:15533822; 1 more
- gipc2.L: (NF stage 14 to 16, RNA in situ) PMID:28472630
- gipc2.S: (NF stage 20, RNA in situ) PMID:16914488
- gja1.L: (NF stage 10 to 29/30, RNA in situ) PMID:36768481
- gja3.L: (NF stage 10 to 20, RNA in situ) PMID:36768481
- gjb1.L: (NF stage 17, RNA in situ) PMID:10974676; (NF stage 31, RNA in situ) PMID:10974676; 5 more
- gjc1.L: (NF stage 10 to 20, RNA in situ) PMID:36768481; (NF stage 25, RNA in situ) PMID:12456713; 1 more
- gli1.L: (NF stage 18, RNA in situ) PMID:27633991; (NF stage 15, RNA in situ) PMID:30625369; 1 more
- gli1.S: (NF stage 41, RNA in situ) PMID:12620982; (NF stage 15 to 17, RNA in situ) PMID:20534674; 4 more
- gli2.L: (NF stage 13, RNA in situ) PMID:30086335; (NF stage 19, RNA in situ) PMID:30086335; 7 more
- gli2.S: (NF stage 17, RNA in situ) PMID:15983404; (NF stage 41, RNA in situ) PMID:12620982; 2 more
- gli3.L: (NF stage 41, RNA in situ) PMID:12620982; (NF stage 14 to 15, RNA in situ) PMID:11520668; 7 more
- glis2.S: (NF stage 13 to 32, RNA in situ) PMID:11262234
- gmnn.L: (NF stage 14, RNA in situ) PMID:23824578; (NF stage 11, RNA in situ) PMID:23862097
- gmnn.S: (NF stage 12.5, RNA in situ) PMID:16024661; (NF stage 9 to 12, RNA in situ) PMID:21098561; 5 more
- gnb1.S: (NF stage 14, RNA in situ) PMID:8951792; (NF stage 11, RNA in situ) PMID:8951792
- gng13.S: (NF stage 16, RNA in situ) PMID:18007592
- gnl3.L: (NF stage 13 to 29/30, RNA in situ) PMID:17000755
- gnpat.S: (NF stage 19, RNA in situ) PMID:22564474; (NF stage 17, RNA in situ) PMID:22564474
- golga2.L: (NF stage 10 to 33/34, RNA in situ) PMID:30171710
- golm1.L: (NF stage 39, RNA in situ) PMID:22719994; (NF stage 11, RNA in situ) PMID:22719994; 1 more
- gpam.S: (NF stage 28, RNA in situ) PMID:22564474; (NF stage 17, RNA in situ) PMID:22564474; 1 more
- gpat3.L: (NF stage 17, RNA in situ) PMID:22564474
- gpat4.L: (NF stage 23, RNA in situ) PMID:22564474
- gpc4.L: (NF stage 10.5, RNA in situ) PMID:12930779; (NF stage 15, RNA in situ) PMID:12668627; 3 more
- gpd1l.L: (NF stage 11, RNA in situ) PMID:11456444; (NF stage 18, RNA in situ) PMID:11456444
- gpr4l.2.L (G protein-coupled receptor 4 like gene 2 L homeolog): (NF stage 13 to 21, RNA in situ) PMID:16278889
- gpr4l.2.S: (NF stage 13, RNA in situ) PMID:26244992; (NF stage 14, RNA in situ) PMID:15298682
- gpr4l.L: (NF stage 35 and 36, RNA in situ) PMID:26244992; (NF stage 19, RNA in situ) PMID:26244992
- greb1.L: (NF stage 15, RNA in situ) PMID:21529371; (NF stage 28 to 52, RNA in situ) PMID:21282601; 1 more
- greb1l.L (GREB1 like retinoic acid receptor coactivator L homeolog): (NF stage 17, RNA in situ) PMID:24360906; (NF stage 14, RNA in situ) PMID:24360906
- grem1.L: (NF stage 27, RNA in situ) PMID:9660951; (NF stage 40, RNA in situ) PMID:9660951; 7 more
- grhl1.L: (NF stage 17 to 21, RNA in situ) PMID:15705857; (NF stage 13, RNA in situ) PMID:21098561; 1 more
- grhl3.L: (NF stage 11, RNA in situ) PMID:16916602; (NF stage 14, RNA in situ) PMID:16916602
- gsc.L: (NF stage 37 and 38, RNA in situ) PMID:9013932; (NF stage 35 and 36 to 42, RNA in situ) PMID:9013932
- gse1.S: (NF stage 22, RNA in situ) PMID:15614783; (NF stage 18, RNA in situ) PMID:15614783
- gsk3a.L (glycogen synthase kinase 3 alpha L homeolog): (NF stage 25, RNA in situ) PMID:29555900
- gsk3b.L: (NF stage 25, RNA in situ) PMID:29555900
- gskip.L: (NF stage 14 to 18, RNA in situ) PMID:24155242; (NF stage 12 to 13, RNA in situ) PMID:24155242; 2 more
- gtf2ird1.S: (NF stage 20 to 22, RNA in situ) PMID:11937490
- gtpbp2.L: (NF stage 20, RNA in situ) PMID:24858484; (NF stage 15, RNA in situ) PMID:24858484
- gtpbp4.L: (NF stage 16, RNA in situ) PMID:17118012; (NF stage 13, RNA in situ) PMID:17118012; 2 more
- guk1.L: (NF stage 14, RNA in situ) PMID:16916602; (NF stage 11, RNA in situ) PMID:16916602
- h2ax.S: (NF stage 7 to 33/34, RNA in situ) PMID:20639511
- h2az1.L: (NF stage 18, RNA in situ) PMID:15614765
- h3-3b.S: (NF stage 2 (2-cell) to 9, RNA in situ) PMID:22813747; (NF stage 35 and 36, RNA in situ) PMID:23318639; 5 more
- h3-5.L: (NF stage 33 and 34, RNA in situ) PMID:15977180; (NF stage 28, RNA in situ) PMID:15977180
- h3c13.S: (NF stage 29 and 30, RNA in situ) PMID:15614765; (NF stage 18, RNA in situ) PMID:15614765
- h3c8.S: (NF stage 19, RNA in situ) PMID:22813747; (NF stage 2 (2-cell) to 9, RNA in situ) PMID:22813747; 1 more
- hace1.L: (NF stage 23, RNA in situ) PMID:27653971; (NF stage 10 to 11.5, RNA in situ) PMID:27653971; 1 more
- hand2.L (heart and neural crest derivatives expressed 2 L homeolog): (NF stage 29 and 30, RNA in situ) PMID:10906469; (NF stage 22, RNA in situ) PMID:10906469; 12 more
- hapln3.L: (NF stage 33 and 34, RNA in situ) PMID:18486123; (NF stage 21, RNA in situ) PMID:24360906; 1 more
- has-rs.S: (NF stage 10.5, RNA in situ) PMID:15110719
- has1.S (hyaluronan synthase 1 S homeolog): (NF stage 9 to 11, RNA in situ) PMID:15053979; (NF stage 11, RNA in situ) PMID:16916602; 5 more
- has2.S (hyaluronan synthase 2 S homeolog): (NF stage 27 to 28, RNA in situ) PMID:15053979; (NF stage 33 and 34, RNA in situ) PMID:18486123; 2 more
- has3.S: (NF stage 18, RNA in situ) PMID:15053979; (NF stage 37 and 38, RNA in situ) PMID:15053979; 2 more
- hck.L: (NF stage 16, RNA in situ) PMID:19123139; (NF stage 10 to 11, RNA in situ) PMID:19123139
- hdac1.L: (NF stage 15, RNA in situ) PMID:30002130; (NF stage 17, RNA in situ) PMID:26198637; 3 more
- hdac1.S: (NF stage 18, RNA in situ) PMID:11128570
- hdac3.S: (NF stage 15 to 20, RNA in situ) PMID:28634230
- hdgf.L: (NF stage 35 and 36, RNA in situ) PMID:18094028; (NF stage 10, RNA in situ) PMID:18094028
- hebp2.L: (NF stage 29 and 30, RNA in situ) PMID:16172975
- hes1.L: (NF stage 12, RNA in situ) PMID:30600182; (NF stage 13 to 15, RNA in situ) PMID:30600182; 9 more
- hes2.L: (NF stage 14 to 15, RNA in situ) PMID:17008450; (NF stage 14, RNA in situ) PMID:27576864; 4 more
- hes4.L (hes family bHLH transcription factor 4 L homeolog): (NF stage 21, RNA in situ) PMID:25997789; (NF stage 22, RNA in situ) PMID:16818449; 9 more
- hes4.S (hes family bHLH transcription factor 4 S homeolog): (NF stage 17, RNA in situ) PMID:15531363; (NF stage 17, RNA in situ) PMID:18721802; 29 more
- hes5.2.L (hairy and enhancer of split 5, gene 2 L homeolog): (NF stage 15, RNA in situ) PMID:24125469; (NF stage 18, RNA in situ) PMID:16879817
- hes5.4.L: (NF stage 26 to 31, RNA in situ) PMID:28947179; (NF stage 28, RNA in situ) PMID:27576864; 5 more
- hes5.5.S: (NF stage 14, RNA in situ) PMID:24125469; (NF stage 13 to 29/30, RNA in situ) PMID:9831640
- hes5.6.L: (NF stage 10.5, RNA in situ) PMID:9831640; (NF stage 28, RNA in situ) PMID:27576864; 5 more
- hes5.7.L: (NF stage 28, RNA in situ) PMID:27576864; (NF stage 18 to 19, RNA in situ) PMID:27576864; 1 more
- hes5.L: (NF stage 17, RNA in situ) PMID:16319115; (NF stage 14, RNA in situ) PMID:29518376; 10 more
- hes5.S: (NF stage 19, RNA in situ) PMID:20547764; (NF stage 15, RNA in situ) PMID:24125469; 1 more
- hes7.L: (NF stage 11, RNA in situ) PMID:20013652; (NF stage 35 and 36 to 37/38, RNA in situ) PMID:11731236; 2 more
- hesx1.L: (NF stage 13 to 29/30, RNA in situ) PMID:9831640; (NF stage 15, RNA in situ) PMID:9373136; 7 more
- hesx1.S: (NF stage 15, RNA in situ) PMID:11044411; (NF stage 13 to 35/36, RNA in situ) PMID:10964470; 13 more
- hexim1.L: (NF stage 15 to 20, RNA in situ) PMID:28634230
- hey1.L: (NF stage 27, RNA in situ) PMID:24801179; (NF stage 33 and 34, RNA in situ) PMID:24801179
- hey1.S: (NF stage 18, RNA in situ) PMID:16109038; (NF stage 25, RNA in situ) PMID:25446030; 3 more
- hgf.L: (NF stage 15 to 20, RNA in situ) PMID:28634230; (NF stage 26 to 32, RNA in situ) PMID:28634230
- hhex.L: (NF stage 10.5, RNA in situ) PMID:11526082
- hhip.L: (NF stage 18, RNA in situ) PMID:15617676; (NF stage 17, RNA in situ) PMID:15617676
- hic1.L: (NF stage 15 to 20, RNA in situ) PMID:28634230
- hipk1.L: (NF stage 17, RNA in situ) PMID:19183803
- hipk2.L: (NF stage 14, RNA in situ) PMID:20951344
- hira.S: (NF stage 9, RNA in situ) PMID:22813747; (NF stage 6 (32-cell) to 6.5, RNA in situ) PMID:22813747; 4 more
- hk1.L: (NF stage 15, RNA in situ) PMID:11091085
- hmbs.L (hydroxymethylbilane synthase L homeolog): (NF stage 14 to 28, RNA in situ) PMID:19181189
- hmg20a.L: (NF stage 31, RNA in situ) PMID:36709316; (NF stage 19, RNA in situ) PMID:36709316; 3 more
- hmga2.L (high mobility group AT-hook 2 L homeolog): (NF stage 23, RNA in situ) PMID:18425117; (NF stage 26, RNA in situ) PMID:26806704; 8 more
- hmgb2.S: (NF stage 16, RNA in situ) PMID:18687117; (NF stage 14, RNA in situ) PMID:18687117
- hmgb3.S: (NF stage 25, RNA in situ) PMID:20801111
